Organism: Mus musculus
Source: Alliance of Genome Resources disease annotations
Evidence codes: IEA electronic annotation

Associated genes (1):
- Erlin2 (ER lipid raft associated 2): implicated via orthology, IEA based on ERLIN2 (Hsa)

Disease: hereditary spastic paraplegia 18B
A hereditary spastic paraplegia 18 that has material basis in homozygous mutation in the ERLIN2 gene on chromosome 8p11.
Identifier: DOID:0070641
Synonyms: autosomal recessive spastic paraplegia 18; autosomal recessive spastic paraplegia 18B; autosomal recessive spastic paraplegia type 18; IDMDC; intellectual disability, motor dysfunction, and joint contractures; spastic paraplegia 18B
Parent terms: is a autosomal recessive disease; is a hereditary spastic paraplegia 18
